Gene set: Hypodontia of incisors and premolars
Species: Homo sapiens
Database: Enrichr library Rare Diseases AutoRIF ARCHS4 Predictions
Set type: genes associated with a disease
Resource: https://amp.pharm.mssm.edu/geneshot/

Genes (200):
ACTN4, ADGRF4, AHNAK2, AJUBA, ANXA8, ANXA8L1, ARHGEF34P, ARHGEF5, BAIAP2L1, BAMBI, BCL9L, BLTP2, CAPN1, CARM1, CDC42BPB, CDC42BPG, CDH1, CDH3, CELSR1, CEP170B, CLCA2, CLTC, CMTM4, CNOT1, CNOT12,
COL17A1, CPD, CTNNA1, CTNND1, DAG1, DIAPH1, DIDO1, DSC2, DSC3, DSG2, DSG3, DSP, EIF3B, EIF4G1, EPHA2, EPHB4, ERF, ESRP1, ESRP2, F11R, FAM120A, FAT1, FERMT1, FGFBP1, FLII,
FLNB, FUBP3, FZD6, GANAB, GATAD2A, GBF1, GCN1, GJB2, GJB3, GJB4, GJB5, GPR107, GPR87, GRHL2, GRHL3, GTF3C1, HDGF, HDLBP, HNRNPL, HNRNPUL1, HTT, HUWE1, HYOU1, ICMT, IFFO2,
IGF2R, INCENP, IPO7, IRF6, ISY1-RAB43, ITGA6, ITGB4, ITGB5, ITGB6, ITPR3, JAG2, JPT2, JUP, KDM3B, KDM5C, KHSRP, KIF13A, KLF5, KPNB1, KRT14, KRT17, KRT5, KRT6A, LAD1, LAMA3,
LAMA5, LAMB3, LAMC2, LARP1, LIMK2, LMNB2, LRRC59, LSR, MICALL1, MINK1, MOGS, MTOR, MYH9, MYO1B, MYO5B, MYOF, NACC1, NDST1, NECTIN1, NFE2L1, NHSL3, NIBAN2, NOP9, NOTCH2, NUP205,
OSBP, PBX2, PERP, PHRF1, PIP5K1A, PKM, PKP1, PKP3, PLEKHG3, PLXNA1, PLXNB2, PNLIPRP3, POLR2A, PPL, PRPF8, PRRC2A, PTBP1, PTHLH, PTPRF, PTPRK, PXN, RAD23B, RARG, RCC2, RCOR1,
RXRA, S100A14, SACK1B, SACK1G, SACK1H, SDC1, SDC4, SEC16A, SERINC2, SERPINB5, SFN, SLC1A5, SLC4A2, SLC6A6, SLC7A5, SLC9A1, SLK, SMARCD2, SMG5, SMURF1, SNX33, SP1, SPINT1, STK24, STK35,
STRN, SUPT6H, TACSTD2, TANC1, TCF20, TINAGL1, TJP1, TJP2, TKT, TM9SF3, TMBIM1, TMEM63B, TNS4, TP63, TRAPPC10, TRIM28, TRIM29, TRIP12, TRRAP, U2AF2, UBE3C, UBR4, UPF1, YAP1, ZDHHC5
